Organism: Homo sapiens
Source: ChEA3 tissue library, retina
Content: genes co-expressed with the factor in samples of this tissue

Co-expressed genes (300):
VANGL2 TMSB15A PABPN1 SYNGAP1 TMEM121B MEX3A MACROH2A2 CACNG4 HNRNPA1 TMSB15B CPXM1 TRO HMGB3 NUDT11 GPR173 ATAT1 MAGED4B DYNC1I2 SMARCE1 MARCKSL1 TUBA1A NOVA2 SLC7A3 WASF1 LPAR2
SVBP SMARCD1 MSL1 POU2F2 PRRT2 STMN1 RBM17 NPR2 ZFTA DNMT3B PLCG1 CPSF7 FGFBP3 DDX39B SBK1 HNRNPA0 ZCCHC18 LUC7L TEX14BP PHC1 YPEL1 MAGED4 NKAIN1 ZSCAN9 MLLT11
SHD H2BW2 RBM4B TP53I11 NCAN FNBP1L RTL5 CLK2 FXYD6 HDAC2 ZIC2 EFNB3 CD24 WDR48 CCNA1 HNRNPUL2 CDK5RAP3 NHLH1 CNIH2 TMEM169 STMN4 STX16-NPEPL1 SEZ6L NXF4 STMN2
RPL6 ARK2C ZBTB12 SEPTIN3 OLIG2 AGPAT4 FNDC5 TUBB FOXN4 CXCR4 TRIM45 CCNL2 UBTD2 ING4 TRA2A MSANTD3-TMEFF1 HMGN2P15 TARDBP DCX HCN3 HNRNPA1L2 NASP PNN UPF3A BCL7A
RBMX LRRC55 AGER ZCCHC12 ZNF251 DNALI1 FUS RPAIN NALF2 RRP7BP GDPD3 CD200 TMEM35A HNRNPDL ZNF711 ZIC3 RND2 ISLR2 GAP43 ARHGAP33 DRP2 LYSMD4 CENPVL1 RP11-141O19.1 ARGLU1
TEKT1 ZNF618 CBX1 FBN3 PARP6 H3-3A DTX4 RBM8A HNRNPA3 RCOR2 MEAF6 RP11-673C5.1 GDPD2 NAGK TSTD2 SRSF5 H1-0 CDC16 ZNF22 RAB2B RP11-96L14.8 CRABP1 ATXN7L2 CENPV ELAVL3
NECAB2 RIMS3 ZNF664 UBE2E3 GSTA4 CALM2 RPS3A LDLRAD3 HNRNPD SUPT20H NREP KIAA0408 PCGF3 ADAM11 CDK3 INSM1 CDH20 FYN GTF2IP1 HRC XPR1 HNRNPH3 CBLN2 FAM131B ACIN1
ZNF266 MAP4K4 ZNF738 NAA40 LUC7L3 RNF44 METTL17 TMEM178A DPYSL5 TMEM198B SIX3 JMJD7-PLA2G4B DLG3 HIC2 GTF2IP4 NES CIMIP1 HNRNPK ZNF300 DNAJB5 ZNF384 FXYD7 MLN CSRNP2 AC108448.2
SCUBE3 SRSF6 GNG2 AC093838.4 NINL EBF3 DNAI2 DYNLT1 ATP6V1B1 CTB-167G5.7 DACH2 KLF7 WDR19 HMGCR GOLGA6L9 EFNA3 LMBR1L CTD-2224J9.8 CCDC112 SRSF3 SHISA7 MAT2A POGZ CUX2 TOX
CHKB EIF4G2 ABCD4 PAGR1 KCNE5 SESTD1 DCAF7 TFAP2D CRMP1 LRRN3 RP11-182J1.14 ZNF512 MSH5-SAPCD1 KHNYN PTMA KHDRBS1 CDK5R1 TCAF1 MATCAP1 RFPL4B REEP1 C14orf132 NEK3 LOC102724594 CHD4
ST8SIA2 VASH2 ADAMTS18 ZHX2 SEMA6C PI4KAP2 RBM5 RPS24 RPL22 SPIN1 SRSF7 TSPYL4 SYT7 ATOH7 ERCC3 MBTD1 FKBP1B ZNF232 WDR82 DMTF1 USP43 MTCL2 SEPHS1 PAXBP1 GDAP1L1
PCDH19 POLB HSBP1 RP11-385J1.3 RSRC2 MKS1 CCDC34 KLHL14 ZBTB39 MTERF2 RNF10P1 WSB1 CHRNB4 CBX2 TSLIG3B CASC3 ADAM1A HMGB1 PTPRO EFS DPY19L3 RPL4 CPNE4 SH2D7 ZNF202

Transcription factor: PBX2 (PBX homeobox 2)
